Compound: ML154
Species: Homo sapiens
Database: Probes & Drugs

Targets (27):
- CHRM3 (cholinergic receptor muscarinic 3): biochemical pActivity 5.94
- ADRA2A (adrenoceptor alpha 2A): biochemical pActivity 6.25; cellular pActivity 5.4
- ADGRF1 (adhesion G protein-coupled receptor F1): cellular pActivity 5.3
- FPR3 (formyl peptide receptor 3): cellular pActivity 5.41
- SIGMAR1 (sigma receptor chaperone 1): biochemical pActivity 6.09
- TMEM97 (transmembrane protein 97): biochemical pActivity 6.15
- HRH2 (histamine receptor H2): biochemical pActivity 5.53
- NPSR1 (neuropeptide S receptor 1): antagonist; biochemical pActivity 8.98; cellular pActivity 8.16
- SLC6A2 (solute carrier family 6 member 2): biochemical pActivity 6.02
- OPRK1 (opioid receptor kappa 1): biochemical pActivity 6.93
- AGTR1 (angiotensin II receptor type 1): cellular pActivity 5.38
- S1PR1 (sphingosine-1-phosphate receptor 1): cellular pActivity 5.47
- HTR2A (5-hydroxytryptamine receptor 2A): biochemical pActivity 5.55
- APLNR (apelin receptor): cellular pActivity 5.18
- ADRB3 (adrenoceptor beta 3): biochemical pActivity 5.69
- ADRA2C (adrenoceptor alpha 2C): biochemical pActivity 6.65
- OPRM1 (opioid receptor mu 1): biochemical pActivity 6.99; cellular pActivity 6.24
- FPR1 (formyl peptide receptor 1): cellular pActivity 4.77
- CX3CR1 (C-X3-C motif chemokine receptor 1): cellular pActivity 5.21
- GPR65 (G protein-coupled receptor 65): cellular pActivity 5.31
- CHRM5 (cholinergic receptor muscarinic 5): biochemical pActivity 6.29
- GPR183 (G protein-coupled receptor 183): cellular pActivity 5.32
- CHRM2 (cholinergic receptor muscarinic 2): biochemical pActivity 6.09; cellular pActivity 5.49
- CHRM1 (cholinergic receptor muscarinic 1): biochemical pActivity 5.93
- GPR119 (G protein-coupled receptor 119): cellular pActivity 5.26
- CHRM4 (cholinergic receptor muscarinic 4): biochemical pActivity 6.07
- GPR35 (G protein-coupled receptor 35): cellular pActivity 5.38
